PMC4505740 F1
Homo sapiens, Enrichr library PFOCR Pathways 2023

Study: PMC4505740
Set type: genes read from a pathway figure of a published paper
Resource: https://pfocr.wikipathways.org/

Genes (15):
AKT3, BAD, BCL2, BRAF, CDK4, CDKN2A, ERBB4, FOS, GNA11, GNAQ, JUN, KIT, NF1, NRAS, PTEN
